Organism: Gallus gallus
Source: Gene Ontology annotations
Aspect: biological process
Evidence codes: IEA electronic annotation

Genes annotated directly (1):
- GJA5 (gap junction protein alpha 5): involved in, IEA

GO term: regulation of bundle of His cell action potential
Any process that modulates the frequency, rate or extent of action potential creation, propagation or termination in a cardiac muscle cell of the bundle of His. This typically occurs via modulation of the activity or expression of voltage-gated ion channels.
Identifier: GO:0098905
Synonyms: regulation of bundle of His cardiac muscle cell action potential
Parent terms: is a regulation of cardiac muscle cell action potential
Regulates: regulates bundle of His cell action potential
